Gene set: sdc2
Organism: Homo sapiens
Source: Harmonizome dataset GeneRIF Biological Term Annotations
Set type: biological term
Association: gene-biological term associations from literature-supported statements describing functions of genes
Measurement: association by literature curation
syndecan 2. The protein encoded by this gene is a transmembrane (type I) heparan sulfate proteoglycan and is a member of the syndecan proteoglycan family. The syndecans mediate cell binding, cell signaling, and cytoskeletal organization and syndecan receptors are required for internalization of the HIV-1 tat protein. The syndecan-2 protein functions as an integral membrane protein and participates in cell proliferation, cell migration and cell-matrix interactions via its receptor for extracellular matrix proteins. Altered syndecan-2 expression has been detected in several different tumor types. [provided by RefSeq, Jul 2008] (NCBI Entrez Gene Database, 6383)

Genes (11):
- CCN1 (cellular communication network factor 1)
- HMGA2 (high mobility group AT-hook 2)
- HPSE (heparanase)
- IGF1R (insulin like growth factor 1 receptor)
- LACRT (lacritin)
- LOX (lysyl oxidase)
- PEBP1 (phosphatidylethanolamine binding protein 1)
- SDC1 (syndecan 1)
- SDC2 (syndecan 2)
- SMAD2 (SMAD family member 2)
- TGFB2 (transforming growth factor beta 2)
